Organism: Homo sapiens
Source: Harmonizome dataset TISSUES Text-mining Tissue Protein Expression Evidence Scores
Set type: tissue
Association: protein-tissue associations from automated text-mining of biomedical literature
Measurement: association by text-mining

Genes (134):
F2RL3, KNG1, PCLAF, RNASE2CP, ADA, DXO, MPO, ALB, KLKB1, CCL11, BEGAIN, IL1B, CTSC, RGPD1, ICAM1, PDLIM7, IL2, SELP, PRAMEF6, PLA2G1B, BCKDHA, EIF3M, C5AR1, MANEA, CD34,
F2RL1, TNF, MUCL1, CD5, CXCL8, RPAP3, PTGS2, IL5, TPSG1, ALOX5, CD4, IL10, MAPK13, CALB2, ABCG4, CSF2, SLC6A20, BAX, CPA3, IL6, WRAP73, IFI27, VIL1, PTGDS, TACR3,
CD99, CCL5, NF1, KRTAP1-3, PDE4A, KRTAP1-1, TP53, PRCP, MFF, MLX, THEM4, EXT2, CD19, UBAP1, ACOT13, RANBP2, FICD, TBX18, SGO1, PNN, KRT5, DDO, SETD2, PLAT, TREM1,
SIM2, SULF1, TSPO, TGFB1, CCL3, MLC1, PTGS1, ANKRD11, MADCAM1, SETD1A, CPM, SIM1, CCL22, CLTC, MED28, VAV2, CDC73, IGBP1, PRDX3, CCR2, BCR, NTRK2, PTGER4, CRP, IFNAR1,
MRI1, CFI, NOS2, TMEM11, TOP2A, CCL2, DKK3, IL13, GART, ENO2, SMUG1, RFX1, TAC1, SOD2, SMTN, HLA-DMA, S100P, COL18A1, IFITM1, SELL, VEGFA, ASPN, IL16, PPARGC1B, RAP1A,
FTL, CD6, MMP8, IL18, LYZ, MNX1, PGF, CD79A, LTF

Set: pleural cavity
The space enclosed by the pleura, which is a thin layer of tissue that covers the lungs and lines the interior wall of the chest cavity. (BRENDA Tissue and Enzyme Source Ontology, BTO_0004422)
